Organism: Candida albicans SC5314
Source: Gene Ontology annotations
Aspect: molecular function
Evidence codes: IBA biological aspect of ancestor; IEA electronic annotation

Genes annotated directly (1):
- PDS5 (Pds5p): enables, IEA; IBA

GO term: cohesin unloader activity
Facilitating a conformational change to unload a cohesin complex from sister chromatids.
Identifier: GO:0140670
Synonyms: cohesin unloading activity
Parent terms: is a catalytic activity, acting on DNA
